# Zfp24 (zinc finger protein 24)

Organism: Mus musculus
Source: TransmiR v3, ChIP-seq

Level 1: binding at a predicted promoter (2):
- mmu-mir-101c
- mmu-mir-6236
